Organism: Mus musculus
Source: TransmiR v3, ChIP-seq

Level 1: binding at a predicted promoter (83):
mmu-mir-9-2 mmu-mir-9-3 mmu-mir-12193 mmu-mir-1191b mmu-mir-12185 mmu-mir-8114 mmu-mir-7036a mmu-mir-26b mmu-mir-615 mmu-mir-6236 mmu-mir-5136 mmu-mir-12200 mmu-mir-12206 mmu-mir-12187 mmu-mir-7663 mmu-mir-5126 mmu-mir-5615-1 mmu-mir-17 mmu-mir-7216 mmu-mir-3083b mmu-mir-1902 mmu-mir-1956 mmu-mir-342 mmu-mir-219a-1 mmu-mir-19a
mmu-mir-12194 mmu-mir-19b-1 mmu-mir-8097 mmu-mir-1934 mmu-mir-12180 mmu-mir-187 mmu-mir-9718 mmu-mir-12191 mmu-mir-10a mmu-mir-6941 mmu-mir-6369 mmu-mir-6929 mmu-mir-101c mmu-mir-6896 mmu-mir-18a mmu-mir-6546 mmu-mir-8120 mmu-mir-7673 mmu-mir-7002 mmu-mir-8107 mmu-mir-5627 mmu-mir-5106 mmu-mir-672 mmu-mir-8109 mmu-mir-21a
mmu-mir-5104b mmu-mir-497b mmu-mir-12186 mmu-mir-6899 mmu-mir-1894 mmu-mir-3473c mmu-mir-695 mmu-mir-93 mmu-mir-3474 mmu-mir-25 mmu-mir-20a mmu-mir-126a mmu-mir-5119 mmu-mir-138-2 mmu-mir-5620 mmu-mir-1946b mmu-mir-7048 mmu-mir-7085 mmu-mir-106b mmu-mir-3086 mmu-mir-7060 mmu-mir-7021 mmu-mir-688 mmu-mir-455 mmu-mir-92a-1
mmu-mir-3057 mmu-mir-3063 mmu-mir-203b mmu-mir-7669 mmu-mir-12197 mmu-mir-701 mmu-mir-7004 mmu-mir-12188

Level 2: binding at a promoter supported by high-throughput data (265):
mmu-mir-7237, mmu-mir-425, mmu-mir-692-1, mmu-mir-491, mmu-mir-3473g, mmu-mir-6954, mmu-mir-7115, mmu-mir-340, mmu-mir-219c, mmu-mir-500, mmu-mir-6912, mmu-mir-6403, mmu-mir-3960, mmu-mir-7672, mmu-mir-7036b, mmu-mir-5125, mmu-mir-98, mmu-mir-678, mmu-mir-3084-2, mmu-mir-7028, mmu-mir-709, mmu-mir-6965, mmu-mir-5131, mmu-mir-6986, mmu-mir-6977,
mmu-mir-5101, mmu-mir-7a-1, mmu-mir-6987, mmu-mir-1843b, mmu-mir-1981, mmu-mir-6966, mmu-mir-16-2, mmu-mir-1967, mmu-mir-7651, mmu-mir-1843a, mmu-mir-7003, mmu-mir-693, mmu-mir-6979, mmu-mir-717, mmu-mir-10b, mmu-mir-6359, mmu-mir-345, mmu-mir-103-2, mmu-mir-23b, mmu-mir-6959, mmu-mir-489, mmu-mir-6391, mmu-mir-6928, mmu-mir-7225, mmu-mir-7092,
mmu-mir-324, mmu-mir-6940, mmu-mir-1929, mmu-mir-7053, mmu-mir-3062, mmu-mir-6967-1, mmu-mir-6960, mmu-mir-6915, mmu-mir-6945, mmu-mir-1306, mmu-mir-15b, mmu-mir-6997, mmu-mir-24-1, mmu-mir-6962, mmu-mir-151, mmu-mir-7006, mmu-mir-7648, mmu-mir-6407, mmu-mir-1938, mmu-mir-3068, mmu-mir-6910, mmu-mir-7069, mmu-mir-343, mmu-mir-6898, mmu-mir-362,
mmu-mir-6948, mmu-mir-31, mmu-mir-3535, mmu-mir-7031, mmu-mir-6908, mmu-mir-697, mmu-mir-5113, mmu-mir-652, mmu-mir-30c-1, mmu-mir-8108, mmu-mir-6907, mmu-let-7d, mmu-mir-5122, mmu-mir-7027, mmu-mir-7090, mmu-mir-3058, mmu-mir-3572, mmu-mir-7083, mmu-mir-7068, mmu-mir-188, mmu-mir-7077, mmu-mir-7051, mmu-mir-203, mmu-mir-598, mmu-mir-7214,
mmu-mir-7657, mmu-mir-6913, mmu-mir-6897, mmu-let-7i, mmu-mir-7073, mmu-mir-320, mmu-mir-1b, mmu-mir-1930, mmu-mir-706, mmu-mir-6399, mmu-mir-7026, mmu-mir-7054, mmu-mir-6241, mmu-mir-3094, mmu-mir-6975, mmu-mir-1291, mmu-mir-7212, mmu-mir-7081, mmu-mir-687, mmu-mir-1947, mmu-mir-27b, mmu-mir-6991, mmu-mir-7015, mmu-mir-6947, mmu-mir-1982,
mmu-mir-3618, mmu-mir-6984, mmu-let-7f-1, mmu-mir-99b, mmu-mir-6541, mmu-mir-653, mmu-mir-186, mmu-mir-3076, mmu-mir-7087, mmu-mir-7071, mmu-mir-8101, mmu-mir-3112, mmu-mir-6976, mmu-mir-148b, mmu-mir-3064, mmu-mir-2861, mmu-mir-6968, mmu-mir-1955, mmu-mir-6418, mmu-mir-5116, mmu-mir-6985, mmu-mir-7067, mmu-mir-3113, mmu-mir-877, mmu-mir-378a,
mmu-mir-7020, mmu-mir-3098, mmu-mir-7082, mmu-mir-7074, mmu-mir-1190, mmu-mir-6937, mmu-mir-879, mmu-mir-7041, mmu-mir-423, mmu-mir-501, mmu-mir-532, mmu-mir-3061, mmu-mir-7029, mmu-mir-7079, mmu-mir-664, mmu-mir-7033, mmu-let-7a-1, mmu-mir-7061, mmu-mir-6384, mmu-mir-30e, mmu-mir-101a, mmu-mir-149, mmu-mir-719, mmu-mir-28a, mmu-mir-207,
mmu-let-7e, mmu-mir-339, mmu-mir-8093, mmu-mir-3101, mmu-mir-2139, mmu-mir-33, mmu-mir-6971, mmu-mir-5128, mmu-mir-3108, mmu-mir-6956, mmu-mir-1943, mmu-mir-6994, mmu-mir-6934, mmu-mir-7016, mmu-mir-3097, mmu-mir-6967-2, mmu-mir-6904, mmu-mir-744, mmu-mir-128-1, mmu-mir-6964, mmu-mir-7675, mmu-mir-1191a, mmu-mir-7030, mmu-mir-7065, mmu-mir-8094,
mmu-mir-1950, mmu-mir-8104, mmu-mir-6988, mmu-mir-7037, mmu-mir-8092, mmu-mir-148a, mmu-mir-6951, mmu-mir-8102, mmu-mir-7655, mmu-mir-32, mmu-let-7f-2, mmu-mir-6900, mmu-mir-3971, mmu-mir-7666, mmu-mir-1931, mmu-mir-191, mmu-let-7g, mmu-mir-7042, mmu-mir-6405, mmu-mir-6920, mmu-mir-6925, mmu-mir-3077, mmu-mir-5134, mmu-mir-8098, mmu-mir-702,
mmu-mir-5623, mmu-mir-6930, mmu-mir-7652, mmu-mir-7674, mmu-mir-5619, mmu-mir-5618, mmu-mir-6955, mmu-mir-6911, mmu-mir-8118, mmu-mir-7024, mmu-mir-7049, mmu-mir-350, mmu-mir-6946, mmu-mir-1893, mmu-mir-677, mmu-mir-1936, mmu-mir-7078, mmu-mir-7670, mmu-mir-7008, mmu-mir-1933, mmu-mir-7075, mmu-mir-707, mmu-mir-6958, mmu-mir-7682, mmu-mir-7654,
mmu-mir-7005, mmu-mir-30d, mmu-mir-140, mmu-mir-7009, mmu-mir-7018, mmu-mir-3066, mmu-mir-3084-1, mmu-mir-7650, mmu-mir-5616, mmu-mir-6914, mmu-mir-6905, mmu-mir-6938, mmu-mir-6970, mmu-mir-6998, mmu-mir-125a

Transcription factor: Chd8 (chromodomain helicase DNA binding protein 8)
